microRNA set: phenylalanine transport (GO:0015823)
Species: Homo sapiens
Database: miEAA, GO Annotations indirect mature

microRNAs (332):
hsa-miR-3689d hsa-miR-1539 hsa-miR-631 hsa-miR-1226-5p hsa-miR-6785-5p hsa-miR-6516-5p hsa-miR-5008-5p hsa-miR-30b-3p hsa-miR-6085 hsa-miR-6499-3p hsa-miR-4267 hsa-miR-6816-5p hsa-miR-30d-5p hsa-miR-588 hsa-miR-4311 hsa-miR-4476 hsa-miR-8059 hsa-miR-92a-3p hsa-miR-5197-3p hsa-miR-625-5p hsa-miR-3139 hsa-miR-30a-5p hsa-miR-6133 hsa-miR-1285-3p hsa-miR-4797-5p
hsa-miR-139-3p hsa-miR-3124-3p hsa-miR-4749-5p hsa-miR-3929 hsa-miR-6781-5p hsa-miR-6821-5p hsa-miR-6845-3p hsa-miR-5693 hsa-miR-1255b-5p hsa-miR-761 hsa-miR-612 hsa-miR-4723-5p hsa-miR-4530 hsa-miR-7-5p hsa-miR-7110-3p hsa-miR-6742-3p hsa-miR-4287 hsa-miR-4441 hsa-miR-939-3p hsa-miR-6741-3p hsa-miR-1273h-5p hsa-miR-3189-3p hsa-miR-24-2-5p hsa-miR-1292-5p hsa-miR-4279
hsa-miR-6783-3p hsa-miR-3611 hsa-miR-3180-3p hsa-miR-3136-3p hsa-miR-564 hsa-miR-8052 hsa-miR-4270 hsa-miR-4691-5p hsa-miR-548ba hsa-miR-6762-3p hsa-miR-4471 hsa-miR-5187-5p hsa-miR-6813-5p hsa-miR-6779-5p hsa-miR-4284 hsa-miR-365a-5p hsa-miR-6787-5p hsa-miR-1304-3p hsa-miR-4650-5p hsa-miR-4663 hsa-miR-1238-3p hsa-miR-204-5p hsa-miR-4638-5p hsa-miR-1255a hsa-miR-7106-5p
hsa-miR-3155b hsa-miR-2115-3p hsa-miR-7160-3p hsa-miR-4515 hsa-miR-485-5p hsa-miR-6829-3p hsa-miR-6777-5p hsa-miR-122-5p hsa-miR-4734 hsa-miR-1237-5p hsa-miR-6834-5p hsa-miR-548ag hsa-miR-181a-2-3p hsa-miR-586 hsa-miR-450b-5p hsa-miR-6791-3p hsa-miR-1295a hsa-miR-7515 hsa-miR-6720-5p hsa-miR-6889-5p hsa-miR-6165 hsa-miR-6875-5p hsa-miR-7977 hsa-miR-6870-5p hsa-miR-6780b-5p
hsa-miR-6794-5p hsa-miR-5698 hsa-miR-33a-5p hsa-miR-551b-5p hsa-miR-140-3p hsa-miR-4438 hsa-miR-5000-3p hsa-miR-1343-3p hsa-miR-5091 hsa-miR-542-3p hsa-miR-3126-5p hsa-miR-598-3p hsa-miR-193b-3p hsa-miR-4264 hsa-miR-4329 hsa-miR-223-3p hsa-miR-562 hsa-miR-3664-3p hsa-miR-493-3p hsa-miR-296-5p hsa-miR-4781-5p hsa-miR-184 hsa-miR-650 hsa-miR-6852-5p hsa-miR-548c-3p
hsa-miR-4690-5p hsa-miR-126-3p hsa-miR-365b-5p hsa-miR-6825-5p hsa-miR-4251 hsa-miR-5196-5p hsa-miR-214-3p hsa-miR-6127 hsa-miR-3179 hsa-miR-30e-5p hsa-miR-504-3p hsa-miR-548s hsa-miR-6799-5p hsa-miR-3937 hsa-miR-6749-3p hsa-miR-3689b-3p hsa-miR-205-3p hsa-miR-532-3p hsa-miR-6860 hsa-miR-1976 hsa-miR-4443 hsa-miR-3192-5p hsa-miR-4691-3p hsa-miR-4510 hsa-miR-4779
hsa-miR-4258 hsa-miR-6770-5p hsa-miR-4755-3p hsa-miR-6773-5p hsa-miR-3187-3p hsa-miR-6829-5p hsa-miR-647 hsa-miR-6884-5p hsa-miR-1253 hsa-miR-6832-3p hsa-miR-6780a-5p hsa-miR-5697 hsa-miR-574-5p hsa-miR-3187-5p hsa-miR-3202 hsa-miR-4285 hsa-miR-4685-3p hsa-miR-507 hsa-miR-4725-3p hsa-miR-4302 hsa-miR-186-5p hsa-miR-6814-5p hsa-miR-8068 hsa-miR-211-5p hsa-miR-1260a
hsa-miR-6851-5p hsa-miR-3678-3p hsa-miR-7851-3p hsa-miR-1228-3p hsa-miR-6876-5p hsa-miR-6854-5p hsa-miR-412-3p hsa-miR-132-5p hsa-miR-6727-3p hsa-miR-1224-3p hsa-miR-4434 hsa-miR-4271 hsa-miR-1908-5p hsa-miR-6820-5p hsa-miR-3154 hsa-miR-2276-3p hsa-miR-449b-3p hsa-miR-3148 hsa-miR-4485-5p hsa-miR-4516 hsa-miR-4435 hsa-miR-557 hsa-miR-1281 hsa-miR-658 hsa-miR-6882-3p
hsa-miR-3065-3p hsa-miR-4796-3p hsa-miR-6754-5p hsa-miR-6512-3p hsa-miR-3680-3p hsa-miR-6786-3p hsa-miR-1260b hsa-miR-150-5p hsa-miR-3180 hsa-miR-377-3p hsa-miR-8085 hsa-miR-708-5p hsa-miR-24-1-5p hsa-miR-3934-3p hsa-miR-6792-3p hsa-miR-3133 hsa-miR-3619-5p hsa-miR-484 hsa-miR-4436a hsa-miR-3196 hsa-miR-3182 hsa-miR-30b-5p hsa-miR-149-3p hsa-miR-10a-5p hsa-miR-6890-3p
hsa-miR-6797-5p hsa-miR-4481 hsa-miR-29b-2-5p hsa-miR-873-5p hsa-miR-3661 hsa-miR-5189-5p hsa-miR-3612 hsa-miR-4668-5p hsa-miR-6721-5p hsa-miR-5195-5p hsa-miR-5703 hsa-miR-4478 hsa-miR-6509-3p hsa-miR-185-3p hsa-miR-16-5p hsa-miR-22-3p hsa-miR-4706 hsa-miR-6506-5p hsa-miR-6877-5p hsa-miR-4704-3p hsa-miR-6734-5p hsa-miR-383-3p hsa-miR-4711-5p hsa-miR-26b-5p hsa-miR-4722-5p
hsa-miR-6883-5p hsa-miR-4260 hsa-miR-296-3p hsa-miR-4257 hsa-miR-9500 hsa-miR-193a-3p hsa-miR-513b-3p hsa-miR-570-5p hsa-miR-671-5p hsa-miR-6891-5p hsa-miR-6724-5p hsa-miR-4728-5p hsa-miR-6761-5p hsa-miR-15b-5p hsa-miR-4747-5p hsa-miR-6755-5p hsa-miR-6846-3p hsa-miR-4303 hsa-miR-6778-3p hsa-miR-6836-3p hsa-miR-4709-5p hsa-miR-665 hsa-miR-1264 hsa-miR-6129 hsa-miR-4700-3p
hsa-miR-7160-5p hsa-miR-6757-5p hsa-miR-4745-5p hsa-miR-6747-3p hsa-miR-1273h-3p hsa-miR-6130 hsa-miR-877-3p hsa-miR-6823-5p hsa-miR-30c-5p hsa-miR-92b-5p hsa-miR-4475 hsa-miR-15a-5p hsa-miR-4488 hsa-miR-6728-5p hsa-miR-3173-3p hsa-miR-219b-5p hsa-miR-7111-5p hsa-miR-5584-5p hsa-miR-33b-5p hsa-miR-765 hsa-miR-1249-5p hsa-miR-6828-5p hsa-miR-4716-3p hsa-miR-619-5p hsa-miR-3911
hsa-miR-195-5p hsa-miR-4701-5p hsa-miR-3155a hsa-miR-663a hsa-miR-6515-5p hsa-miR-548ai hsa-miR-338-3p hsa-miR-6844 hsa-miR-3199 hsa-miR-4722-3p hsa-miR-3689a-3p hsa-miR-6731-5p hsa-miR-28-5p hsa-miR-3689c hsa-miR-769-5p hsa-miR-626 hsa-miR-1227-5p hsa-miR-4697-3p hsa-miR-6853-5p hsa-miR-194-3p hsa-miR-3135a hsa-miR-7155-3p hsa-miR-7151-3p hsa-miR-5700 hsa-miR-6760-5p
hsa-miR-1307-3p hsa-miR-604 hsa-miR-7847-3p hsa-miR-5186 hsa-miR-4531 hsa-miR-4697-5p hsa-miR-1247-3p
